Organism: Homo sapiens
Source: Enrichr library Rummagene signatures
Set type: gene sets mined from supplementary tables of open-access papers
Resource: https://rummagene.com/

Labelled down (156):
ABCA6, ABI3BP, ACIN1, ADGRA3, ALDH3A2, ANPEP, ANXA7, AQP3, ARMC8, ARRB1, ARSA, ASNS, ATP12A, BSDC1, BTBD1, CAMSAP1, CASK, CCNG2, CDC42EP1, CDK5RAP1, CEBPA, CLCA2, CLUH, CNOT6L, CNP,
COL6A2, COL6A5, CSNK1A1, CTSF, CUEDC2, CWC22, CYTH1, DDHD1, DENND5A, DERA, DMPK, DPF2, DPP8, EEF2, EIF3F, ETS1, EVI5, EXOC3, FAM13A, FAM193A, FAT2, FBXW12, FCER2, FCGRT, FRMD4B,
FUBP1, GAA, GPM6B, GTF2E2, GYPC, HIP1, HIP1R, HIPK1, HNRNPM, IFFO2, IGSF10, IKBKB, IL1R1, ITCH, ITPRID2, JAML, JDP2, KANSL1, KCNK1, KLK13, KMT2A, KMT2C, KRT2, LAMA4, LAT2,
LONRF3, MAP3K3, MBD2, MBIP, MFAP2, MFF, MGAT5, MLX, MSRB3, MXRA8, MYH10, MYO19, MYO5A, NAMPT, NDNF, NFKB1, NFKBIA, NUCKS1, NUFIP2, OCIAD2, OGFRL1, ORC4, PAM, PANK1, PDPN,
PHF19, PLAT, POSTN, PPDPF, PPP1R9B, PPP2R5C, PRKAR2A, PRPF31, PRRG2, RBFA, RBP4, RHBDF2, RNASEK, RNF111, RNF144A, RNF214, RNF4, SAMD4A, SCAPER, SDF2L1, SDHD, SEMA6A, SERPINE2, SF3B2, SIRPA,
SLC38A1, SLC43A2, SLC44A1, SNRNP70, SNTB2, SNX8, SOAT1, SPTAN1, ST3GAL2, STAT3, STEAP4, STOX2, STRADA, SYNE1, SYVN1, TCP11L2, TEAD3, TMEM100, TMEM109, TMEM63A, TNPO2, TPD52, TPM3, TRAK1, TSC22D3,
TUT7, VSIG10L, ZBTB33, ZBTB7B, ZC3HAV1, ZEB1

Gene set: PMC10022811-pone.0282772.s002.xlsx-DE Down-Gene Name
Study: PMC10022811
